# Rothmund-Thomson syndrome type 2

Organism: Homo sapiens
Source: Orphanet rare diseases and associated genes

Rothmund-Thomson syndrome type 2 is a subform of Rothmund-Thomson syndrome (RTS) presenting with a characteristic facial rash (poikiloderma) and frequently associated with short stature, sparse scalp hair, sparse or absent eyelashes and/or eyebrows, congenital bone defects and an increased risk of osteosarcoma in childhood and squamous cell carcinoma later in life.

Associated genes (1):
- RECQL4 (RecQ like helicase 4): disease-causing germline mutation(s), PMID:20503338 PMID:20301415

Identifier: ORPHA:221016
Parent terms: is a Rothmund-Thomson syndrome; is a Polymalformative genetic syndrome with increased risk of developing cancer
